FOXJ3 (forkhead box J3)
Homo sapiens, ChEA3 tissue library, pancreas

Content: genes co-expressed with the factor in samples of this tissue

Co-expressed genes (300):
PRDM4, HIPK1, TAB2, ARCN1, FHIP2A, KLF11, UBQLN1, IDS, LSM14A, ZNF664, UBE2J1, WBP11, BPNT2, TNKS2, WAC, BCL2L11, ATXN1L, FRS2, MAP3K2, SIK3, EPC2, NCKAP1, PTBP3, AFF1, TOX,
ZNF800, SEC24D, RNF38, ATMIN, BRAF, UBL3, CSDE1, RAPH1, UBE2D3, WASL, NR1D2, BLTP3B, MFSD6, CUL3, TMOD1, SH3GLB1, DPP8, BCOR, PTPN11, FUBP3, LATS1, PDZD8, MEF2A, AGFG1, RNF6,
ARPP19, SCAF8, FAM168B, RRAGC, SLC23A2, TSHZ1, SAMTOR, RYBP, GSK3B, ZFP28, GNA13, CAPN7, USP2, HLF, USP38, ZFAND5, WDR37, API5, RNF19B, RAB39B, TBC1D15, BCL9, ECPAS, USP30, SOS2,
FOXJ2, PAFAH1B1, USP7, MACO1, RAB11FIP2, MSL2, ZNF853, RCAN2, ZRANB1, SEC63, GTF3C4, ARL8B, GAB2, USP12, SMG7, CCDC47, IPMK, HABP4, AFF4, KIAA0232, PP2D1, PPP2CB, PPP6C, PCDHB4, RP3-403A15.5,
GGA2, CPEB2, JAK1, JAZF1, GPRASP3, SOCS5, CPEB4, ZFR, PPM1B, MTMR3, SUCO, MARK1, GNB1, SEC24B, CCNY, SYNJ1, VAMP3, MID2, RPS6KA3, MAP2, MAGEE1, GOLGA5, ZC3H7A, MARCHF8, ZNF317,
UBR3, ANKRD18EP, DENND6A, FOXO1, UNC119B, ZMYND11, TBC1D9, SOWAHA, SPIRE1, SCAMP5, RAB5A, PUM2, TEF, IL6ST, ZCCHC14, ZXDB, SAP30L, LRRC4, UBE2K, LMO2, RNF111, NUS1, ZFAND3, ATOSA, DYNLL2,
IKZF5, KIAA0408, UBE2Q1, VPS54, XPR1, TUNAR, SPIN1, FBXO11, PPTC7, FBXO30, VEZF1, FEM1B, BRAP, TBK1, SYT11, SPOPL, FAM199X, ZBTB6, ZNF507, TADA2B, PJA2, TRAPPC10, ZNF318, FYTTD1, TRAF6,
CRTC3, GPRIN1, OTUD4, MED13L, PPP4R3A, CIPC, LINGO4, ZBTB21, C2orf69, MRFAP1, ARHGEF12, SNRK, TMEM167B, XKR7, ZNF654, SNX9, RNF103, ZC3H12C, LONRF1, RIMOC1, MAPK8, PELI2, G3BP2, HERPUD2, BICRAL,
ATP6V1B2, SRXN1, RAD23B, NAA30, TGFBRAP1, MAP4K5, CLGN, ZFP91, LIG4, FBXW11, EAF1, TMEM170B, RP11-382A20.3, SNX18, ZMIZ1, ATAD1, ZNF275, SMCR8, UBQLN2, KLHDC10, UFL1, RNF11, ABHD2, MAPKAPK2, PRPF8,
CDK5R2, CRY1, FMN2, PURB, TGOLN2, BMI1, SMARCE1, SOCS4, ELL2, LONRF2, SS18, SCARB2, RAB14, PHF2, CRMP1, SIN3A, CMTM4, PCDHB7, GABRB3, KCMF1, PNMA1, KIF5A, MORF4L1, MPP2, MBP,
ATP6V0A1, YTHDF3, AP1G1, TOP2B, ZNF510, LAMP2, GABARAPL1, SYN1, ANKRD13C, TBC1D20, CEP120, PLEKHF2, LZTFL1, EPB41L3, DYRK2, NCOA1, PER3, FBXO25, PGRMC2, WDR26, SMAD4, HIPK3, RHOQ, PCDHB12, FUT5,
SEPTIN3, RAB21, ATE1, BSN, BAG5, THUMPD3, STAM, HIVEP2, ZNF197, TNKS, RTL6, KLHL2, PCDHB16, ASB7, KCTD18, HNRNPK, AKAP11, KCNG3, CYLD, TP53BP2, PCDHB6, PPM1L, SOS1, SETBP1, PPM1A
